Organism: Xenopus laevis
Source: Alliance of Genome Resources disease annotations
Evidence codes: IEA electronic annotation

Associated genes (4):
- mettl13.S (methyltransferase 13, eEF1A N-terminus and K55 S homeolog): implicated via orthology, IEA based on METTL13 (Hsa)
- tbc1d24.2.L (TBC1 domain family, member 24, gene 2 L homeolog): implicated via orthology, IEA based on TBC1D24 (Hsa)
- tbc1d24.2.S (TBC1 domain family, member 24, gene 2 S homeolog): implicated via orthology, IEA based on TBC1D24 (Hsa)
- tbc1d24.L (TBC1 domain family member 24 L homeolog): implicated via orthology, IEA based on TBC1D24 (Hsa)

Further genes annotated to more specific terms (205):
abcc1.L, actg1.L, actg1.S, adcy1.L, adcy1.S, afg2b.L, aifm1.L, atoh1.L, atoh1.S, atp11a.L, atp11a.S, bdp1.L, bdp1.S, ccdc50.L, ccdc50.S, cd164.L, cdc14a.L, cdc14a.S, cdh23.L, cdh23.S, cib2.L, cib2.S, cldn14.L, cldn14.S, clic5.L,
clic5.S, clrn2.L, clrn2.S, coch.L, coch.S, col4a6.L, col4a6.S, crym.L, crym.S, dcdc2.L, dcdc2.S, diablo.L, diablo.S, diaph1.L, diaph1.S, diaph3.L, dmxl2.L, dmxl2.S, elmod3.S, eps8.L, eps8.S, eps8l2.L, eps8l2.S, espn.L, espn.S,
esrp1.L, esrp1.S, esrrb.L, eya4.L, foxi1.L, foxi1.S, gab1.L, gab1.S, gas2.L, gas2.S, gipc3.L, gipc3.S, gjb2.L, gjb2.S, gjb3.L, gjb3.S, gpr156.S, grap.L, grap.S, greb1l.L, greb1l.S, grhl2.L, grhl2.S, grxcr1.L, grxcr1.S,
grxcr2.L, grxcr2.S, gsdme.L, hgf.L, hgf.S, homer2.L, homer2.S, ildr1.L, ildr1.S, kars1.L, kars1.S, kcnj10.L, kcnj10.S, kcnq4.L, kcnq4.S, kitlg.L, kitlg.S, lhfpl5.L, lmx1a.L, lmx1a.S, loxhd1.L, loxhd1.S, map1b.L, map1b.S, marveld2.L,
mcm2.L, mcm2.S, met.L, met.S, minar2.L, minar2.S, mpzl2.L, myh9.L, myh9.S, myo3a.L, myo6.L, myo6.S, myo7a.L, nars2.L, nars2.S, osbpl2.L, osbpl2.S, otoa.L, otof.L, otof.S, otogl.L, p2rx2.L, p2rx2.S, pcdh15.L, pcdh15.S,
pde1c.L, pdzd7.L, pi4kb.L, pi4kb.S, pjvk.L, pjvk.S, pkhd1l1.L, pls1.L, pls1.S, pnpt1.S, pou3f4.L, pou3f4.S, pou4f3.L, pou4f3.S, ppip5k2.L, prps1.L, ptprq.L, ptprq.S, rdx.L, rdx.S, rest.L, rest.S, ripor2.L, ripor2.S, ror1.L,
ror1.S, s1pr2.L, s1pr2.S, serpinb6.L, six1.L, six1.S, slc12a2.L, slc12a2.S, slc17a8.L, slc17a8.S, slc26a4.2.L, slc26a4.2.S, slc26a4.3.L, slc26a4.3.S, slc26a4.L, slc26a4.S, slc26a5.L, slc26a5.S, slc44a4.L, slc44a4.S, smpx.L, smpx.S, spns2.L, spns2.S, strc.L,
tecta.L, tecta.S, thoc1.L, tmc1.L, tmem132e.L, tmem132e.S, tmem43.L, tmie.L, tmprss3.L, tmtc4.L, tnc.L, tnc.S, tprn.L, tprn.S, triobp.L, triobp.S, trmu.L, trrap.L, trrap.S, tspear.L, tspear.S, ush1c.L, ush1c.S, usp48.L, wbp2.L,
wbp2.S, wfs1.L, wfs1.S, whrn.L, whrn.S

Disease: nonsyndromic deafness
An auditory system disease that is associated with permanent hearing loss caused by damage to structures in the inner ear and/or the middle ear, which is not associated with other signs and symptoms.
Identifier: DOID:0050563
Synonyms: isolated deafness; Nonsyndromic Hearing Impairment; Nonsyndromic Hearing Loss; nonsyndromic hearing loss and deafness; undifferentiated deafness
Parent terms: is a Deafness
Child terms with annotated genes: autosomal dominant nonsyndromic deafness (92); autosomal recessive nonsyndromic deafness (130); X-linked nonsyndromic deafness (8); drug-induced hearing loss (1)
